PE(14:0/P-18:0)
Homo sapiens, Harmonizome dataset HMDB Metabolites of Enzymes

Link: http://www.hmdb.ca/metabolites/HMDB08851
Set type: metabolite
Association: protein-metabolite associations by manual literature curation
Measurement: association by literature curation

Genes (42):
- ABHD4 (abhydrolase domain containing 4, N-acyl phospholipase B)
- ATP10A (ATPase phospholipid transporting 10A (putative))
- ATP10B (ATPase phospholipid transporting 10B (putative))
- ATP10D (ATPase phospholipid transporting 10D (putative))
- ATP11A (ATPase phospholipid transporting 11A)
- ATP11B (ATPase phospholipid transporting 11B (putative))
- ATP11C (ATPase phospholipid transporting 11C (ATP11C blood group))
- ATP8A1 (ATPase phospholipid transporting 8A1)
- ATP8A2 (ATPase phospholipid transporting 8A2)
- ATP8B1 (ATPase phospholipid transporting 8B1)
- ATP8B2 (ATPase phospholipid transporting 8B2)
- ATP8B3 (ATPase phospholipid transporting 8B3)
- ATP8B4 (ATPase phospholipid transporting 8B4 (putative))
- ATP9A (ATPase phospholipid transporting 9A)
- CEPT1 (choline/ethanolamine phosphotransferase 1)
- NAPEPLD (N-acyl phosphatidylethanolamine phospholipase D)
- PEBP1 (phosphatidylethanolamine binding protein 1)
- PEBP4 (phosphatidylethanolamine binding protein 4)
- PEMT (phosphatidylethanolamine N-methyltransferase)
- PISD (phosphatidylserine decarboxylase)
- PLA2G10 (phospholipase A2 group X)
- PLA2G12B (phospholipase A2 group XIIB)
- PLA2G1B (phospholipase A2 group IB)
- PLA2G2D (phospholipase A2 group IID)
- PLA2G2E (phospholipase A2 group IIE)
- PLA2G2F (phospholipase A2 group IIF)
- PLA2G3 (phospholipase A2 group III)
- PLA2G4A (phospholipase A2 group IVA)
- PLA2G4B (phospholipase A2 group IVB)
- PLA2G5 (phospholipase A2 group V)
- PLA2G6 (phospholipase A2 group VI)
- PLD1 (phospholipase D1)
- PLD2 (phospholipase D2)
- PLD3 (phospholipase D family member 3)
- PLD4 (phospholipase D family member 4)
- PLSCR1 (phospholipid scramblase 1)
- PLSCR2 (phospholipid scramblase 2)
- PLSCR3 (phospholipid scramblase 3)
- PLSCR4 (phospholipid scramblase 4)
- PLSCR5 (phospholipid scramblase family member 5)
- PLTP (phospholipid transfer protein)
- SELENOI (selenoprotein I)
